Organism: Caenorhabditis elegans
Source: WormEnrichr library Phenotypes WormBase 2018
Set type: genes associated with a phenotype

Genes (10):
mek-2, csn-6, cyk-4, rho-1, act-4, ect-2, ostd-1, mpk-1, nmy-2, osgn-1

Gene set: germ cell partition absent WBPhenotype:0001978
